# Aganglionosis total intestinal

Organism: Homo sapiens
Source: Enrichr library Rare Diseases GeneRIF ARCHS4 Predictions
Set type: genes associated with a disease
Resource: https://www.ncbi.nlm.nih.gov/gene/about-generif

Genes (200):
ABCA3, ABCA8, AC009336.19, ACVRL1, ADAM22, ADAMTS2, ADAMTS9, ADCY6, ADGRA2, ADGRF5, ADH1B, ADIRF, AGER, ALDH2, ALK, AMOTL1, ANGPTL2, ANKS1A, ANTXR1, AQP1, ARHGAP31, ARHGAP36, ARHGEF17, ATOH8, AVPR1A,
B4GALT4, BTNL9, C11orf96, C14orf132, C14orf180, C1orf198, C1orf21, C1QTNF1, C1QTNF5, C1R, C1S, C7, CACNG4, CCDC3, CD151, CD81, CDC42EP4, CEBPD, CHAT, CHRNA3, CHRNB2, CIDEC, CLEC3B, CLSTN1, CNTFR,
CRABP2, CRIP2, CTIF, CYB561, CYGB, CYP26B1, DAB2IP, DBH, DCHS1, DDR2, DDX1, DENND2B, DLC1, DOK4, DPT, DQX1, EBF4, ECM2, EFEMP2, EMCN, EMILIN1, EML5, EMP1, EMP2, EPAS1,
FAM163A, FAM222A, FBLN2, FIBIN, FMO2, FMOD, GFRA2, GPIHBP1, GPSM1, GSN, HAND1, HAND2, HOXD3, HOXD8, HOXD9, HSPB7, HSPB8, HTRA3, IGSF3, ISLR, ITGA1, ITGA7, ITIH5, JCAD, KANK2,
KIF21A, KIF26A, KIF26B, KLF9, KLHL13, LAMA2, LAMA4, LAMB2, LIMS2, LIN7B, LMCD1, LPCAT1, LRATD1, LRRC32, LRRN4, LTBP4, MAB21L2, MAP3K6, MARCHF11, MATN2, MFAP4, MRAS, MXRA8, MYCN, MYL9,
NAV2, NBAS, NOTCH4, NRP2, NSG2, NTRK2, PALM2AKAP2, PCOLCE, PCOLCE2, PDGFRB, PDZRN3, PGM5, PHLDA3, PHLDB1, PHOX2A, PHOX2B, PLAC9, PLEKHA6, PLPP3, PLTP, PLXNA2, PLXNA4, PMP22, PODN, PRELP,
PRPH, PRRT4, PRSS12, PTPRB, PTPRM, PXDC1, RAMP3, RBMS3, RDH5, RET, RGS5, RP11-331G2.6, RPS6KA2, RRAS, SASH1, SERPING1, SHD, SIGLEC7, SLC18A3, SLC6A2, SLIT3, SOD3, SORBS1, SORCS1, SPARC,
SPSB1, SYNE1, SYNPO, TBC1D16, TBX2, TENM4, TFAP2B, THSD7B, TIMP2, TLX2, TMEM119, TMPRSS15, TNS1, TNS2, TNXB, TSPAN9, TTC38, TVP23C, TWIST1, UNC5B, UNC5C, XKR7, ZCCHC24, ZNF704, ZNF853
